PDGFRB (platelet derived growth factor receptor beta)
Homo sapiens, KEA3, PhosphoNetworks.rawKSI library

Content: substrates found on protein microarrays (PhosphoNetworks)

Substrates (30):
SOX10, TERF2IP, EIF4B, XRCC4, CHGB, NEUROD1, UHMK1, ZNF410, EZH1, CSRP3, PDCD5, CARHSP1, SSX3, ZHX1, LIG1, PARK7, MTA1, PRKAR1A, TBX20, ERCC6L, LRRFIP1, MBNL3, ANKRD1, MAPK7, RBM17,
SPAG7, TFPT, GPBP1L1, PRDM10, HLCS
